# box C/D snoRNP assembly

Organism: Danio rerio
Source: Gene Ontology annotations
Aspect: biological process
Evidence codes: IBA biological aspect of ancestor; IEA electronic annotation

The aggregation, arrangement and bonding together of proteins and a box C/D snoRNA to form a box C/D small nucleolar ribonucleoprotein (snoRNP) complex.

Genes annotated directly (1):
- nopchap1 (NOP protein chaperone 1): involved in, IEA; IBA

Genes annotated directly: involved in, IBA (4):
pih1d1, pih1d2, ruvbl1, ruvbl2

Identifier: GO:0000492
Synonyms: box C/D small nucleolar ribonucleoprotein complex assembly
Parent terms: is a small nucleolar ribonucleoprotein complex assembly
